Organism: Homo sapiens
Source: Rat Genome Database disease ontology annotations
Evidence codes: IAGP association of genotype and phenotype

Genes annotated directly (1):
- CCDC174 (coiled-coil domain containing 174): IAGP from ClinVar; IAGP from OMIM; IAGP from ClinVar PMID:25741868

Further genes annotated to more specific terms (3):
TBCK, UNC80, NALCN

Disease: Infantile Hypotonia with Psychomotor Retardation
Identifier: DOID:9001343
Synonyms: CCDC174-RELATED CONDITION; IHPMR; SEVERE HYPOTONIA-PSYCHOMOTOR DEVELOPMENTAL DELAY-STRABISMUS-CARDIAC SEPTAL DEFECT SYNDROME
Parent terms: is a intellectual disability; is a Muscle Hypotonia; is a Psychomotor Disorders
Child terms with annotated genes: Infantile Hypotonia with Psychomotor Retardation and Characteristic Facies (3)
